glial cell line
Homo sapiens, Harmonizome dataset TISSUES Text-mining Tissue Protein Expression Evidence Scores

Set type: tissue
Association: protein-tissue associations from automated text-mining of biomedical literature
Measurement: association by text-mining

Genes (1644):
GDNF, TP53, KNG1, CASP3, AKT1, ADCY2, LRRC4, MGMT, POLE2, BAX, MMP2, PTEN, PSENEN, NGF, GFAP, TNFSF10, PROM1, EGFR, GNA15, GNA11, BCL2L1, FN1, CCND1, HTR3A, MMP9,
FGF2, IL13RA2, DDX1, NES, BIRC5, GJA1, ANXA5, CDKN2A, LRIG3, LRIG1, TNF, JUN, RB1, TOP1, FASLG, STAT3, PARP1, CASP8, TNC, MYCN, HSPA4, CDK4, OPRM1, CADM3, PRKDC,
DNMT3B, TGFB1, HIF1A, IL1B, MUC5B, JAG2, SRSF1, MDM2, NMB, NRTN, CDKN1A, CDK2, MTOR, GLUL, DNTT, CHAT, ARTN, P2RY2, IGF1, RFX1, CASP9, BDNF, P2RX7, ENO2, BECN1,
SEBOX, CALM1, EGR1, SLC1A1, GLB1, SLC1A2, CALM3, CALM2, PNMA8A, NOTCH1, PDC, PSMC6, MAG, NTF3, KIF5B, PLAU, H4C3, H4C2, H4C1, H4C6, H4C5, H4C4, H4C12, H4C11, H4C9,
H4C8, MET, H4C15, H4C14, H4C13, H4C16, RBP3, HDAC9, FGF1, RET, DES, CREB1, GLI1, TNFRSF10B, VEGFA, PCNA, CDK6, PSEN1, TPD52L2, ADRA2B, MAP2, FOS, C2CD4D, RAC3, RAC1,
CNR1, RASSF4, TSPYL5, NMBR, SRC, CCNB1, DMXL1, BCAS1, CCN1, TFPI2, DDIT3, IL13, H2AX, ADCY4, CRYAB, PSPN, NOTCH2, CD44, CDC42, DNAH8, NGFR, ADCY7, HPDL, CWC27, SCTR,
HPD, HRAS, TSPYL4, SERPINE2, GALC, IGF1R, IL6, MAGEB18, NRL, MYC, NFKBIA, PTN, EPHA2, CASP7, GTF3C5, ADCY5, PDGFB, ASIC1, AIFM1, CAT, SLC1A3, ADCY8, NOTCH2NLA, MLXIPL, OPN1LW,
OPN1MW2, ADCY1, EPHB2, ADCY3, ADCY9, ACTG1, LRP1B, INS, OPN1MW, TIMP2, CCN3, COX8A, MDM4, SEPTIN7, MSI1, XIAP, IDH1, CDH2, MAPK8, FOSL1, HSP90AA1, TIMP1, PLK1, BCL2L12, DIS3L,
SOD2, FAAH, TF, ACTB, CALR, ABCF3, S100B, CEP350, ADCY10, CAV1, PCDHGA10, PENK, ARHGAP27, PTGS2, ADRA2C, IFNB1, BNIP3, UGT8, NCAM1, NTRK3, ERCC1, NT5E, TNS1, RAD51, ADA,
ABCG2, DRD2, TSPO, BCAN, HSPA5, ZC2HC1A, EPS8L1, ADRB1, GFRA1, MXD3, ADCY6, GNAT2, ING4, TUBA1A, BHLHE23, ASMT, BAD, PSEN2, PLA2G1B, ERG, FABP12, PDYN, PDE6A, CNP, CNTF,
VCL, SYF2, MBP, HTR1B, APP, TERT, GRK2, RHO, ZNF157, TGFB2, HGF, PTCH1, PTGIR, SHH, MAPK3, GRP, MCRIP2, CLTA, SST, GRK6, HSPA8, TUBG2, MAPT, BCL2, ATF6B,
EDN3, GTPBP4, L1CAM, TXLNA, PRDM2, ZMYND10, MXD4, ATM, BMI1, HMOX1, SEC23IP, MIR184, FGFR1, OPRL1, SLC44A1, OTX2, MIIP, ABCC3, IFNA1, KCNQ3, TICAM2, MARK4, P2RY12, ABCB1, CACNA1H,
PYGO2, HSF1, EDNRB, EIF2AK3, YBX1, PANX2, ATG5, SAMD3, LUC7L, MAP4, PAX6, CTSB, IRS1, IL1A, MIR145, CC2D1B, CDKN1B, WEE1, UPF2, SSTR2, THBS1, SYP, GSTA3, TACR1, GSTA4,
GSTA2, AURKA, KCNQ2, EGR4, MMP1, TMPRSS5, ABCC1, ALB, GSTA1, SLC7A5, UGCG, JAK1, BMP7, ABCF1, CXCL12, FLT1, APBB1, SOX21, BCL2L11, HOXD10, MATR3, IL2, KIF21B, GLIPR1, ANXA2,
UPRT, CCDC8, ZFX, RASSF7, TERF2IP, POMC, CCND3, SLC18A3, UBE2J1, THRA, NAA50, MX2, MAP1LC3B, CACNA1G, ING1, TAC1, PPP2R5D, ST6GAL1, IGFBP2, OVCA2, SOX2, PPM1H, EPHA8, OXCT1, ID2,
MIR10B, TYRO3, CRHR1, FGF9, ITGA2, ST6GAL2, SLC8A2, PIKFYVE, ST7L, CDK1, GPX1, RASSF1, KANK2, ABCD3, MANF, DNM2, ERBB2, HLA-B, MMP14, RASSF5, GUCY2C, GEMIN7, MLST8, ZNF296, PLP1,
ANKHD1, FKBP7, NPR1, FKBP9, AQP4, CCKBR, IGFBP3, HSPA9, SAG, MAPK14, RICTOR, TUBG1, CHPF, F2R, GAS1, GSK3B, HIC1, CCND2, ERMN, NDUFA13, PREP, SMAD2, ZAR1, FKBP6, NRP1,
BEX2, MBTPS1, HMGCR, KDR, RPSA, IDH2, TDG, RIN1, TH, LGI1, L3MBTL1, RPS6, FKBP3, NFE2L2, CD4, PIEZO1, BEX1, RPS6KB1, MAGED4B, MAGED4, H3-7, B3GAT1, NUCLEOLIN, GPX5, MGAM,
ARL4D, GAPDH, ADARB2, H3-3B, H3-3A, ATRIP, CDKN2B, GPX4, PEG3, LGALS7, AURKB, KCNA1, RASSF10, TSN, AGT, ANXA4, SLC40A1, RNASEH2A, ACHE, LDHB, LGALS1, DDX43, ARR3, EGFLAM, LIX1,
AEBP1, KSR2, HTR1D, EPCAM, CXCR4, CCN2, SART1, FBXO17, BLZF1, MAP1B, CMKLR2, MTDH, SPAG1, HSP90B1, SDHAF2, NDRG1, SP1, ADGRB3, NEURL1, CXADR, OPN1SW, HYOU1, CRX, PDGFRA, GADD45A,
LGI2, ITCH, MARCKS, PNOC, ZHX2, GRIK5, PTPRZ1, TRIM3, CAB39, SMAD4, ROCK1P1, DKK1, EXOSC5, PSD3, TFRC, MAOA, EFNB1, MIR137, JAK2, SLC5A6, LAMA2, TARBP2, DPP4, PLG, EDNRA,
NECTIN3, PRKCH, PDGFA, GCN1, LDHA, TRIM47, EPHB4, ASPN, KCNH1, MRAP, SEMA3G, ABCB10, OSM, RHOXF2, XRCC6, ESR1, ACAT1, C1R, EEF2, APBB2, SEMA3B, FKBP10, ADGRB2, STRN4, SLC1A5,
MIR17, CITED4, RD3, NTRK1, TRHDE, PXN, MDK, FADD, PDE6G, STAT1, CARD17P, ADRA2A, NTS, DNASE1L3, CDC25C, CAV2, ERBB3, CYSLTR2, LRIG2, CASP6, OXCT2, SHC3, S1PR2, DRD3, SPP1,
RPL5, ARL15, ICAM1, AXIN1, KCNA2, MIR19A, ROCK1, CREBZF, F3, MAEA, DDX47, CCL2, SSTR1, CETN3, GRK3, HLA-A, IRF1, APAF1, FANCD2, DLL1, ATRN, SAMD4A, KIF3C, BMP4, UHRF2,
SAMD9, KCNH3, ATP1B2, NOS2, PRIMA1, CAMK2B, ATG7, CYP1A1, HHIP, PTGDS, KCNA10, CAST, SLC1A4, C3AR1, LDLR, RCC1, AXL, EFL1, INSR, PDCD5, IGFBP4, FLT4, COL18A1, SMC4, FURIN,
DECR1, ULK2, NTSR1, FAM107A, MMP12, CDC25A, LGI4, ENTPD2, FKBP2, DFFB, CTPS2, PTPN3, CLCN3, FOSB, TGFBR1, SARS1, HMGA2, CAMK2G, DLEU2L, EEF2K, EFNA1, ADRB2, RAP2B, ZNF395, RAB1B,
ENDOG, CTAGE1, DAP3, SLC67A1, ELAVL4, SAR1A, SMAD3, DMBT1, HK1, ARF3, SLC17A9, MALL, CYP4B1, IGFBP1, CFHR3, MCC, HLA-C, C9orf78, IL4, CHEK1, TMBIM6, RNF138, ESRRG, XBP1, GCH1,
KIF1C, SPARC, MAGEC2, ATIC, ELK1, THY1, TGFBR2, CDH1, ABCF2, NAV3, PPM1D, BAGE2, DYRK3, SERPINA2, SELENOW, SLC11A2, BCCIP, ART1, EDN1, PDGFRB, EHD3, CHST15, STYK1, GUCY1A1, EFEMP1,
ELAVL1, DPP8, RCVRN, CADM4, MTR, PPP1R12A, CD46, UBA3, SNRNP200, E2F4, DIABLO, EPB41L2, TGIF2LX, PFDN1, GDI2, CA9, ITGAV, GDF15, YEATS4, TP53TG5, CEP162, MIR21, SEMA6B, P2RY14, ZNF320,
SC5D, PITX1, MGAT3, PDCD4, ADAM17, CXCL8, CCNK, ATP10B, SETDB1, P2RY6, BNIP3L, PRKD2, HRH1, PPARA, TMEM14A, P2RY11, PPAN-P2RY11, SLC6A1, ADAM10, IGFBP7, XRCC2, DUSP5, RECK, CSTB, ZNF185,
RSL1D1, MT1E, PTPN11, ARHGAP21, LRRFIP1, ADGRB1, BIRC3, ULK1, MCL1, RAB3C, PCDH18, CHI3L2, ST8SIA3, MMP24, MIR221, SKP2, GUCY1B1, CUL9, CD177, GPR132, P2RY1, GFPT2, RBL2, NRG2, SPOCK3,
FOCAD, ARF4, CXCL3, BACE1, IGHV3-30, TAT, SMUG1, RAB3B, PLXNA1, SEPHS1, PI15, FERMT2, P2RX2, LAMA4, CSF2, ILK, VCAN, GPR17, EAPP, PPARG, TACR3, PEA15, CTSS, NTN4, PARP2,
P2RY4, RASL10A, COQ8A, AKT2, UBE4A, FPR1, BIRC2, KAT5, LIN54, PDE4DIP, WNT2, SFN, RHBDD1, PCBP2, PMP22, MMP21, PI3, ERAP2, DUSP11, ADAM23, FHL3, PSMG1, DDX5, PDIA3, CARD6,
CTSL, COL16A1, PLEKHA1, IFIT1, MSI2, ATAD3A, PIK3CA, DLG1, NKX2-2, PLA2G4A, ELN, CARD10, MBD1, MMP28, CCR5, PTPRD, ERN1, PTPN12, XRCC5, IFIT2, SIRPA, ABCB7, P2RX1, GRPR, SQSTM1,
RAD50, HMGCS1, P2RX3, PRDX3, TCFL5, BFAR, SFRP4, CHI3L1, SMAD6, PHYH, MIR222, USH2A, APOE, GTSE1, NT5C2, NSMAF, BCAR1, PDE4C, TNFRSF10C, GNA12, RAB3A, ANGPT2, FEN1, ADGRE2, COX6A1,
SPANXD, SCN3B, ETS1, RAP1B, ZNF347, C5AR1, IDO1, PLK2, STIP1, CDK7, MT2A, SSBP3, CACYBP, SLC29A2, ATF1, ST8SIA1, ABCA12, SLC44A2, ITGA11, CTNNA3, KIF23, INPPL1, SEMA3D, ZSWIM5, CDK9,
HSF2, TNFRSF10A, PTPRB, LIG4, DRAM1, GJB1, IFT122, DEDD, HELZ, PML, DHCR7, EPB41, CYP4F22, EPHA5, SIM2, INPP5A, FNDC3B, ROS1, TYR, DCTN2, SMO, SLC2A1, PRNP, SCGB1D1, MAL2,
KLK15, AKT3, IFNL2, PCGF2, AGBL2, BDP1, NPC2, EMP3, NR2E1, SCNN1D, SYNJ2, CHRM3, PGPEP1, NPC1L1, MTA2, CD74, KCNMA1, NDUFV2, ITGB5, CD109, ABCA7, RSU1, CXCL5, SMPD3, SLC26A11,
FNTA, TET3, DOHH, NUMA1, TBXA2R, MAPK9, MMP3, SLC29A4, KDM1A, F2RL1, SOX14, FADS2, HCN2, MOG, PPOX, ENC1, MIRLET7C, IFNL1, FAP, COL14A1, CCNG2, CRH, HINFP, MCM2, ADM,
GNAS, PSMB4, TALDO1, ABCE1, LHFPL5, PSMD1, FDPS, CTNNA1, ASIC2, GRB2, CEMIP, MYH10, AGER, HOXC11, GHRH, MIR22, AKR7A2, EMC10, RCOR1, SHC1, MKNK2, NPC1, CDKN2D, PDE4A, PTBP1,
CASP2, SEMA3A, PIP5K1A, SRR, ALOX5, NUTM1, VCAM1, P2RX4, FYN, SERPINB1, SMPD2, CH25H, TMSB10, AZU1, PIK3CD, CXCL10, SUCLG2, LGALS8, ADGRG1, A4GALT, ADAM28, ADAM19, PHF3, IFNL3, RPS9,
CNMD, MVP, LATS2, SDCBP, GRIN2D, ULK3, ANOS1, SCNN1G, MIR15B, TUB, SPAST, NR2E3, FUS, ERBB4, TFAP2B, RPL11, ATF3, SLC35B2, SAA4, CNTFR, CRK, PBXIP1, MGAT5, USP9X, GPR162,
SCNN1A, NOB1, UNC5A, STAG2, UPP1, CCNE1, CPT1C, LRP8, PIK3CB, MMP11, METTL13, CHKA, RNF2, HOXC6, ASPA, IFNA2, TPP2, PLD2, PARP15, ACACB, ZEB1, TK1, ALOX12, UCN, ADORA3,
NTN3, TNFSF9, INPP1, PLXNC1, RHBG, STAU2, TIGAR, NPAS3, PRKN, NCSTN, SPHK1, UCN3, IFI44, MIR185, NFATC3, DYNC1LI1, PDCD1LG2, PHF6, F11R, SNCG, VSX2, SOCS3, LIN7A, MEIS1, ARPP19,
SLC38A5, PLA2G10, KLKB1, CD3D, RAB11A, CBX7, MIR130B, IL1RN, RECQL, DEK, ALK, MX1, KLK6, MC1R, UBQLN2, ARHGDIA, SUV39H1, HGFAC, GCM1, ROCK2, SEMA3E, YWHAB, SLC29A1, CDNF, HMCN1,
LATS1, MAML1, ARNT, ULBP1, MMP7, SCO1, CDK20, RRM1, MELK, EP300, SCD, SWAP70, RHCG, SNAI1, CAPNS1, ERO1A, SLC7A11, TRPC3, PLEKHF1, MME, IGFBP5, ELAVL2, IGF2, CALU, PMEPA1,
AGRP, FBLIM1, NEFL, GRM4, PTHLH, ABCA1, PRMT1, CRYAA, NPY, GPR183, DCK, RAB13, MRPS7, MAGEC1, HLA-G, API5, GPR39, DAAM1, NEO1, MARK3, DDB2, KIF11, ADK, FGFR4, PAH,
LRP5, ICAM2, ZCCHC7, PHLPP1, NKD2, EFNA4, GNAT1, USP18, GPR15, KIF14, FGF3, DRD4, PSMA5, CUL5, RPL19, MMP19, STARD6, C1S, RHAG, MICB, PMM2, ABCA8, ACSS2, FOXM1, SEMA3F,
EIF4EBP1, ATF4, ABCC4, INPP4B, HBA1, ATP13A2, TP73, MIR107, ADAR, HNF4A, CCR3, LASP1, MMP20, BRD4, PNP, PTK2B, LGI3, NF2, AKR1A1, MRPL12, PRPS1L1, PPP1R15A, HMGB1, S100A10, IKBKG,
DGKZ, DNMT3A, CBL, TARDBP, CAPN2, PLA2G2A, LPAR4, MCRS1, ZFAT, OLIG2, TNFRSF14, MAP2K2, BAK1, PCLAF, RPL10, IL13RA1, CSPG4, CORO1C, FAU, H1-6, PCNT, DAPK3, PLCB3, NGB, RGS2,
EIF2S1, KIF4A, HNRNPF, CHST1, KCNN3, CTSA, SPINT1, DDX53, RPS8, ARF6, IL4R, APH1A, CCL13, APLP1, KIRREL2, NECTIN1, F10, STRADA, ADAP1, PRAMEF6, MIR191, STAU1, POU6F1, RASD1, PCDH8,
PLCB1, CAMK2A, CTSG, PARP3, NFKBIE, SERPINA4, HSPA14, DCTN1, AIRE, B4GALNT1, PCDH10, CC2D1A, BMP5, KIFAP3, CCNT1, STX5, MCM4, MMP25, MYL2, ITGB8, GADD45B, EPHA3, HEPACAM, ITGB6, PRSS3,
NACA3P, TNFRSF12A, CACNB4, WNT10B, DHCR24, FANCC, LTA, ADSS2, PLPP3, TNIP1, TAC4, BDKRB1, CAMK4, PDCL, ITGB7, HTATIP2, ERCC5, RGS14, GPSM1, S100A6, TXNL1, MYBL2, TFF2, CDKN1C, SLC1A7,
TACR2, TPGS2, MPG, XPC, TFF1, EIF6, PRDX1, EP400, ANKRD23, PPM1M, CDK2AP1, RASAL2, GGA3, FBXO2, BDKRB2, PECR, DMRTA1, RAPGEF3, FAXDC2, CPN1, RAPGEF4, KCNH6, EIF2AK2, FABP9, LAP3,
TJP1, UBE2C, ADAM9, FFAR4, MIR203A, NACA, SSTR5, PRKAR2B, ANTXR2, SULT1A4, SEPTIN3, TEN1, CR2, ASH2L, FANCA, TIMP4, CYSLTR1, KCNC1, SULT1A1, ID3, HAAO, VEGFD, ULBP3, SYVN1, KRT31,
PIAS3, ALDH1B1, RNH1, SZRD1, PDCL2, LIN9, GCSH, TRRAP, HOXB8, VSNL1, TCF12, ITGB4, MIR10A, SORL1, S100A13, ZFY, CD79A, PTK2, RANBP3, XPR1, CYFIP2, TP53INP1, KIRREL1, S100A2, CA10,
LSS, ARF5, PDE1A, BUB1B, LIMK2, MYLK, NCAN, AANAT, RACGAP1, SLC7A4, VAV2, PDE4B, CLU, TOP2B, MAPK7, MIRLET7D, RUVBL2, HTRA2, CRYZ, EWSR1, MAP4K4, RGS3, CAMK1, RGS8, SMAD7,
FOXG1, ATP7A, BLVRB, NPAT, HSP90AB1, PTMS, GNS, DEAF1, TMEM132D, F5, EHHADH, CHRM2, ATF6, HEXIM1, FOXO1, DPAGT1, PTPRG, PLCB4, MORF4, ANKRD2, SPARCL1, EPO, ST8SIA6, BAG4, RARS1,
ST3GAL3, GPR148, LDB3, STC2, RAD21, SH3GL2, HOXB5, APOA2, ICA1, GSR, AKR1B10, MMP26, GMFB, GUSB, PINX1, SMC1A, FEZ1, ADAM12, RPTOR, IMPA1, EIF2AK4, POU3F4, APOC3, RARB, KCNAB2,
DAGLA, CNPY3, GHSR, CYP2C8, HDAC4, CTCFL, SLC6A6, KHDRBS3, GLI3, DCT, GRIN1, MIR25, TRNAU1AP, SORT1, LPAR2, CCRL2, CPA6, ANPEP, ENPEP, MAPK1, RBPJ, THOP1, MIER1, ULBP2, MLNR,
PLCG1, ACOT7, S1PR1, BMF, CRTAM, CCNDBP1, C1QB, PAX3, ABCD1, CAVIN1, SERPINA3, DENR, CUX1, ATP6V0C, CYP4A11, HHAT, SERPINF2, PDZD4, PPIF, RELN, TPMT, PLA2G6, NEU2, FFAR1, LBP,
PA2G4, CNTN6, SYN1, CIITA, DBT, TNFSF8, SLC1A6, GRIA2, CUTA, NRXN3, HIF3A, TFR2, DAO, CD58, MCM3, SLC14A1, SAA2, HPCA, GAP43, LAMC1, ARRB1, VRK2, PPT1, SRRM2, HDAC6,
KLF8, ERCC4, PFKFB2, CHRM4, MT1F, SDHD, AURKC, CXCL2, UNG, HBA2, ADORA2B, NFYA, NOVA2, HMMR, CPE, HPGD, BHLHE41, MCM8, ACD, TTL, LINS1, LAMC2, NKD1, TIAM1, LSP1,
CEBPB, CCNH, CFH, CLIC4, GRIN3B, CDK5, SOCS2, DDX21, RAP1A, NTN1, RAN, KYNU, FKBP5, SPATA21, INPP5D, LRP4, MPIG6B, GRIK4, LRPAP1, WNK4, SYN2, CYP20A1, PTAFR, CUL4A, MIR214,
AKAP13, MYCL, POLI, SCN3A, ADAM22, FCGRT, IQGAP1, RGS19, FZD9, FBLL1, KSR1, OTX1, HNRNPC, DLAT, IL1RAP, UGP2, LXN, PIGF, MECP2, NEDD9, E2F3, NAPEPLD, KMO, TYMS, CBR3,
KHSRP, AASDHPPT, CENPV, DLD, PTBP2, EPHA4, MMP16, INSM1, HEY1, SERPIND1, ARF1, NDUFB11, RIGI, CIDEB, RALA, PRMT2, MAP3K7, IRF2, FOXQ1
